Relations of Homo sapiens KRTAP9-4 in curated interaction databases, through Pathway Commons

KRTAP9-4 interacts with ADAMTSL4 (IntAct/BioGRID) [PMID 25416956]; CATSPER1 (IntAct/BioGRID) [PMID 25416956]; CREB5 (IntAct/BioGRID) [PMID 25416956]; DHX57 (IntAct/BioGRID) [PMID 25416956]; DOCK2 (IntAct/BioGRID) [PMID 25416956]; FBXW5 (IntAct/BioGRID) [PMID 25416956]; HOXA1 (IntAct/BioGRID) [PMID 25416956]; KRTAP10-1 (BioGRID) [PMID 25416956]; KRTAP10-5 (IntAct/BioGRID) [PMID 25416956]; KRTAP10-8 (IntAct/BioGRID) [PMID 25416956]; KRTAP10-9 (IntAct/BioGRID) [PMID 25416956]; KRTAP4-2 (IntAct/BioGRID) [PMID 25416956]; KRTAP5-6 (IntAct/BioGRID) [PMID 25416956]; KRTAP5-9 (IntAct/BioGRID) [PMID 25416956]; KRTAP9-2 (IntAct/BioGRID) [PMID 25416956]; LCE1B (IntAct/BioGRID) [PMID 25416956, 29892012]; LCE3C (IntAct/BioGRID) [PMID 25416956]; LCE3E (IntAct/BioGRID) [PMID 25416956]; LCE4A (IntAct/BioGRID) [PMID 25416956]; MAPKBP1 (IntAct/BioGRID) [PMID 25416956]; MCM2 (BioGRID) [PMID 25963833]; NOTCH2NLA (IntAct/BioGRID) [PMID 25416956]; NTAQ1 (IntAct/BioGRID) [PMID 25416956]; NUFIP2 (IntAct/BioGRID) [PMID 25416956]; OTX1 (IntAct/BioGRID) [PMID 25416956].
KRTAP9-4 interacts with PRKAB2 (IntAct/BioGRID) [PMID 25416956]; REL (IntAct/BioGRID) [PMID 25416956]; SMCP (IntAct/BioGRID) [PMID 25416956]; SPRY2 (IntAct/BioGRID) [PMID 25416956]; YIPF3 (IntAct/BioGRID) [PMID 25416956].